myristoyltransferase activity
Sus scrofa, Gene Ontology annotations

Catalysis of the transfer of a myristoyl (CH3-[CH2]12-CO-) group to an acceptor molecule.

Identifier: GO:0019107
Parent terms: is a acyltransferase activity, transferring groups other than amino-acyl groups
Child terms with annotated genes: glycylpeptide N-tetradecanoyltransferase activity (2); peptidyl-lysine N6-myristoyltransferase activity (2); protein-cysteine S-myristoyltransferase activity (1); acetyl-CoA C-myristoyltransferase activity (1)
Aspect: molecular function
Evidence codes: IEA electronic annotation

Genes annotated directly (1):
- NMT1 (N-myristoyltransferase 1): enables, IEA

Further genes annotated to more specific terms (3):
NMT2, ACAA1, ZDHHC2
